# vesicle

Organism: Homo sapiens
Source: Harmonizome dataset GO Cellular Component Annotations 2023
Set type: cellular component
Association: gene-cellular component associations from curated gene annotations
Measurement: association by literature curation

Any small, fluid-filled, spherical organelle enclosed by membrane or protein. (Gene Ontology, GO_0031982)

Genes (236):
SLC12A2 CD59 SLC4A11 SYNJ1 PKM RAB39B MVB12A ARRDC1 MYO1B MYO5A GRIA4 NOD2 SLC34A1 ATP1B1 PCMT1 ARRDC4 MUC4 CST1 HSPA1A CSH2 CST2 GPM6A FBLN2 RAB29 BMP5
MUC1 GPRC5A ASPSCR1 SLC26A6 LZTS2 CST4 MYL6 ECE1 CIB1 AMH NOS3 OLFML3 GAK RAB3C GSTP1 DYNC1I2 CALM3 VCL F3 TSPAN4 RIPOR1 OGN E2F1 VPS26A DNAJC6
SLC11A2 ATP1A1 MYO7A ALS2 MYO5B EPS8 AHNAK SYT11 F5 NRXN1 PPIA LAMP3 MGAT1 TSPAN1 SERPINB3 DDR2 VAMP8 STX8 CORO1C SPTAN1 APPL1 GNB2 EZR A3GALT2 IFT172
CFL1 GDI2 MYO1E SLC6A14 HAS2 FGA PDCD6IP RAB34 VAPA RAB3B SLC39A12 ATP1A3 ITGB2 CHMP4A TUBB4B APOA1 ITSN2 SYBU ARHGEF2 KCNN4 FLOT2 EPS8L2 SLC2A4 FGB MUC16
CD2AP HSPA1B MSN COL6A3 UBA52 SNX1 MYO19 BIN1 PIK3C2A MYO1C CYB561D2 CLIC1 PLCG2 PRKCZ STK26 CALM2 GLT6D1 TAGLN2 SLC28A2 ACTB RPS27A SLC5A1 DNAJC3 GBP1 CAPS
NOS1 ATP2B3 IBSP CEND1 GIPC1 EDIL3 ITSN1 RIPK2 GNB1 CTSF SLC24A4 RAB4A CST3 STX5 ATP13A2 SLC5A5 RIN3 APLP2 CLEC16A DCTN2 RHOA PEG10 PLA2G4F LFNG LGR6
MYO1D SDCBP KCNE3 AP3B2 MYO1H PIKFYVE MFGE8 APOE MAN1B1 TUBA1C MYO1G SLC34A2 MYO1F STX10 NOS2 CLCN3 PROM1 STX7 KIF5B GBGT1 VTI1B ALDH3B1 ANXA1 SERPINE2 BAIAP2L2
UBB EGFR STOM VAMP2 COL12A1 RAB11A CETP GNAI2 WDR54 PRRT2 PACRG NHERF1 ABO ACP3 CD9 NOL3 SNAP25 RAB21 MYO5C CD81 SLC34A3 RAB3A GIGYF2 KIF9 STX12
ATP1A2 WDFY2 DYNC1I1 DGKQ AKT1 ABCA13 PRELP COL6A2 GAD1 EFEMP2 SLC30A7 CBR1 MYO1A CSH1 MYO7B ANXA2P2 YWHAZ CALM1 MYO15A BASP1 ABCA1 ANXA2 AQP8 TUBB2A HEXD
PICALM CLTC MVB12B TYRP1 TFRC GAPDH C8B DPP7 ANXA4 CST5 GPRC5C

Link: http://amigo.geneontology.org/amigo/term/GO:0031982
